Organism: Homo sapiens
Source: miEAA, miRWalk GO mature

microRNAs (6):
- hsa-miR-130a-3p
- hsa-miR-221-3p
- hsa-miR-301a-3p
- hsa-miR-320a-3p
- hsa-miR-335-5p
- hsa-miR-34a-5p

microRNA set: GO0001757 somite specification
